Organism: Gallus gallus
Source: Gene Ontology annotations
Aspect: molecular function
Evidence codes: IDA direct assay; IEA electronic annotation

Genes annotated directly (2):
- NMUR1: enables, IDA PMID:21878335; IDA (has input NMU; has input NMU) PMID:29288685; IEA
- NMUR2: enables, IDA PMID:21878335; IEA

GO term: neuromedin U receptor activity
Combining with neuromedin U to initiate a change in cell activity.
Identifier: GO:0001607
Synonyms: NMUR activity
Parent terms: is a neuropeptide receptor activity
